# SB-731284

Organism: Homo sapiens
Source: Probes & Drugs

Targets (4):
- CDK2 (cyclin dependent kinase 2): biochemical pActivity 6.47
- GSK3A (glycogen synthase kinase 3 alpha): biochemical pActivity 6.67
- GSK3B (glycogen synthase kinase 3 beta): biochemical pActivity 6.67
- PRKCZ (protein kinase C zeta): inhibitor; biochemical pActivity 5.73
